Gene list: Decreased Circulating Alanine Transaminase Level (MP:0002942)
Species: Mus musculus
Database: Enrichr library KOMP2 Mouse Phenotypes 2022
Set type: genes associated with a phenotype
Resource: https://www.mousephenotype.org/

Genes (16):
Amfr, Ano3, Ap4e1, Camk1, Egfr, Fto, Ftsj1, Mcm10, Nos1ap, Phactr1, Rhbg, Sar1b, Secisbp2l, Smyd2, Taco1, Wdr11
